Disease: lung carcinoma
Species: Rattus norvegicus
Database: Alliance of Genome Resources disease annotations
Description: A lung cancer that has material basis in abnormally proliferating cells derives from epithelial cells and is located in the lungs and has symptom cough and has symptom chest discomfort or pain and has symptom weight loss and has symptom hemoptysis.
Identifier: DOID:3905
Synonyms: carcinoma of lung
Parent terms: is a lung cancer; is a carcinoma
Child terms with annotated genes: lung pleomorphic carcinoma (2); lung non-small cell carcinoma (399); lung small cell carcinoma (44); asbestos-related lung carcinoma (3)
Further genes annotated only to more specific terms: 403
Evidence codes: IAGP association of genotype and phenotype; IDA direct assay; IEA electronic annotation; IEP expression pattern

Associated genes (27):
- Dnmt3a (DNA methyltransferase 3 alpha): implicated, IDA PMID:21163286
- Sox9 (SRY-box transcription factor 9): implicated via orthology, IEA based on SOX9 (Hsa)
- Tuba1a (tubulin, alpha 1A): implicated via orthology, IEA based on TUB3 (Sce)
- Arhgap44 (Rho GTPase activating protein 44): marker via orthology, IEA based on ARHGAP44 (Hsa)
- Dnmt1 (DNA methyltransferase 1): implicated, IDA PMID:21163286
- Muc4 (mucin 4, cell surface associated): marker via orthology, IEA based on MUC4 (Hsa)
- Ercc1 (ERCC excision repair 1, endonuclease non-catalytic subunit): implicated, IDA PMID:21530494
- Apoe (apolipoprotein E): implicated via orthology, IEA based on APOE (Hsa)
- Mdc1 (mediator of DNA damage checkpoint 1): marker via orthology, IEA based on MDC1 (Hsa)
- Tuba4a (tubulin, alpha 4A): implicated via orthology, IEA based on TUB3 (Sce)
- Map2k7 (mitogen activated protein kinase kinase 7): implicated via orthology, IEA based on MAP2K7 (Hsa)
- Ace (angiotensin I converting enzyme): marker via orthology, IEA based on ACE (Hsa)
- Foxa1 (forkhead box A1): implicated via orthology, IEA based on FOXA1 (Hsa)
- Tubal3 (tubulin, alpha-like 3): implicated via orthology, IEA based on TUB3 (Sce)
- Tuba3a (tubulin, alpha 3A): implicated via orthology, IEA based on TUB3 (Sce)
- Jak2 (Janus kinase 2): marker via orthology, IEA based on JAK2 (Hsa)
- Ctnna1 (catenin alpha 1): marker, IEP PMID:15195114
- Ctnnb1 (catenin beta 1): implicated, IAGP PMID:17639448
- Strap (serine/threonine kinase receptor associated protein): implicated via orthology, IEA based on STRAP (Hsa)
- Tuba1a-ps1 (tubulin, alpha 1A, pseudogene 1): implicated via orthology, IEA based on TUB3 (Sce)
- Tuba1b (tubulin, alpha 1B): implicated via orthology, IEA based on TUB3 (Sce)
- Mlh1 (mutL homolog 1): implicated, IDA PMID:21530494
- Tuba3b (tubulin, alpha 3B): implicated via orthology, IEA based on TUB3 (Sce)
- Chrna3 (cholinergic receptor nicotinic alpha 3 subunit): implicated via orthology, IEA based on CHRNA3 (Hsa)
- Tuba1c (tubulin, alpha 1C): implicated via orthology, IEA based on TUB3 (Sce)
- Cyp24a1 (cytochrome P450, family 24, subfamily a, polypeptide 1): implicated via orthology, IEA based on CYP24A1 (Hsa)
- Crkl (CRK like proto-oncogene, adaptor protein): marker via orthology, IEA based on CRKL (Hsa)
